Transcription factor: su(Hw) (suppressor of Hairy wing)
Species: Drosophila melanogaster
Database: TFLink, small- and large-scale evidence

Targets (1922):
CG9590 Osi8-RA CG34279 Pde6 Best1 dpr6 Fsn CG12071 CG32071 SRPK-RB RpS17 QIL1 miple2 mRpL33 milt Baldspot rst Thd1-RA CG13907 fuz Syt1 exu caps Cmpk eRF3
CG10513 sesB CG34210 Tm1 PhKgamma wun Naxe Socs36E wcy Drsl6 CG14355 TM9SF4 Paics DEF8 moody Klp98A Wnt5 E3 ana2 unc-5 MESR4 CG14408-RC CG34355 CG14446-RA GstE2
CG18135-RA Cyp1 Gnpnat CG34290 Dnah3 Fas3 tow CG4714 RhoGEF3 Lectin-galC1 CG7884 CG7647 AANATL7 Saf-B CG31041 mthl3 Vsx2 CG30036 ox CG8155 Mnr Pka-R2 AkhR Ppox boi-RD
CG7025 CG5770 HDAC6-RB CG11686 Cipc Vha13 IntS4 RpS21 sgg CG15404-RA mrj Got2-RA CG14903 Gr28b did Nt5b Nadk1a ben Cln3 nAcRbeta-21C-RB CG33223 AGO1 CG43373 CG18135 sqh
mt:ND1 SmydA-8 CG33523-RD CG13045 Xport-B Polr3C CG10866 apt-RB tral CG2790 gus CG30089 Ace mRpS10 spz6 SWIP car Rh3 SPoCk put-RA alphaKap4 Su(var)2-10-RG sd CG10257 CG11737
Col4a1 snk dpr20 Inx5 Proc-R st psq cpo wit polo Orct in CG9328 CG34260 CG34417 inaD CG8173 CG32301 CG46339 Naa20B tara Eglp4 ssp2 CG31821 gs
CG16833-RB CG13284 CG11779-RA Spn28Db Amph CBP kri CG11594 Sym CG15024 CG11779-RB Fatp3 eIF3b Got2 Sfp26Ad CG9257 CG11180 Srp9 kuz ana nuf Gld mRpL53 PKD Lcp2
bcn92 CG42534 CG34002-RA alph CG3009 Pvf3 E(bx) Pka-C3 hig Sesn Alr tun Rab6 GstD11 CG34327 VhaM9.7-c CG30182 aPKC Or49b bero l(3)mbn CG6301 Xport-A CG12477 CG44405
Asator CG42833 Sans CG12708 PIG-Z nord Pino Galphas PIP5K59B-RE Rap1 emc ph-d-RB Sgs3 tlk-RC syd lectin-37Db heca Cpsf160 CG4839 SNF4Agamma Asx Cyp4g15 CG32365 CG30103 CG4440
CG30076 CG11791 bs corto Ncc69 Tim9b ERp44 Ptth Aprt CG13594 BEAF-32 GluClalpha ND-MWFE osa eIF2gamma CG10947 fd96Cb CG13216 CG15237 CG2701 Men-b CG14262 CG33691-RB Akr1B CG14237
CG5853 CG46320 Arms chas CG31287 CG2924 CG30387-RG CG4822 CG43658 cora CG42284 Jheh3 CG6006 ng4 ATPsyngamma CG3907 loco CG32017 nolo CCT2 sgll CG8468 CG6602 Dbct l(3)82Fd-RQ
CG2938 Nle cher CG1628 E(spl)m3-HLH CG12075 CG11854 mt:ND3 Rtnl1-RD CG8785 Lac nwk CG14966 CG11138-RC CG7368 18w CG43897 Ptx1 Kdm2 CG11360 bru-2-RE CG14676 CCKLR-17D1 ftz-f1 CG32301-RC
CG32158 Arl4 Suv3 dlg1 Syx16 nudC a5 mamo Obp50e CG13996 CG8366 CG18065-RA Mur11Da CG5535 CG12091 Pdp1 Dop1R2 Mhcl CG43066 Sxl rdgA CG4168 sosie RpS19a Osi17
CG32681 CG15465 tai fru Targ1 CG15711 twi Cib2 Cyp4d14 PP2A-B'-RK tinc CG10283 CG5510 CG32084 Socs16D-RA CCHa1 ari-1 Cals CG2975 Sox102F Paip1 CG43707 CG13422-RA CycB Osi10a
Fkbp12 CG17681 PIP5K59B-RF dro6-RA ss CG8519 Ulp1 CG15614 LysB CG13312-RA CG31279-RB beta-Spec gzl esc tw CG7582 Cog2 Oatp58Dc Tk CG5937 CG15629 NK7.1 l(2)05287 fiz Mad
CG14805 pre-mod(mdg4)-AD Sobp Dp CG32264-RE Tep1 Ntan1 Zdhhc8 nAChRalpha3 CG31959-RB ArgRS-m kek4 CG6329 Eaat1 Meltrin lawc rtv Ccz1 CG10283-RB l(3)82Fd-RM GstD1 obe CG3918 slo CG33047
Chsy CG17689-RA lbk-RA CG13631 CG44355 CG32074 CG11854-RA Su(var)2-10 CG34339-RB CG15086 Spred IRSp53 RabGGTa Su(var)2-10-RI CG12071-RA mask CG2736 Pits CG12851 Dpy-30L1 CG12128 Akt elB RacGAP84C unc-104
CG14270 Eip63E Npc2c-RA Gyg CG13014 dgo CG1468 IntS6 CG12986 egr fs(1)Yb dac eff RhoGAP93B Cul3 CG12170 pigs RpL18A CG15404 eIF4H1 AdamTS-A CG43954 Rpn13 Sas-6 Arf6
CG32683 Tmtc3 Alhambra modSP emb CG3528 CG33093 Rpt4-RA grnd sktl CG12065 Indy nrv2 crp Nckx30C CG12211 Sar1 CG13228 Cp7Fc-RA RpS28b CG42232 Cad74A CSN6 RpS5a inaF-C
chif insc CG4496 MCU CG9068 spdi CG13575-RA CG5493 CG10731 Tb esg CG1324 SerT jog-RB Roe1 Lim1 Gnf1 CG15445 CG10332 CG31619-RB kat-60L1 Psc dro4-RA RpS9 RpL7
CG6271 CG32547 TER94 CG17544 opa CG3884 Vav Crag CG13312 Fmo-2 unc eIF4A THADA Alh-RI Or59a CG13937 Nepl4 CG7094 312 dnc SCCRO3 Fer1 Cnx99A Gfat2 CG8838
Galphai DptA sea chinmo Pur-alpha RhoU CG42331 CG13875 CG11089 Tasp1 Ccdc114 CG42658 Cpn His4:CG31611 side-VIII Eglp1 fusl CG8249 PDZ-GEF S Frq CG12014-RA CG34033 Socs16D MED19
cnc Npc2b tipE Golgin97 mt:CoII CG42500 Ndc80 wda Obp56b nAChRbeta3 CG14424 mRF1 CG43167 Myc CG10147 AlkB Rim-RA CG12531 CG30020 CG12896 CG3045 RpL8 Cyp311a1 CG9664 par-6
CG43679 trbl CG31763-RA ash2 CG11127 CG9480 Grip84 CG8187 CG33171-RE CG8086 Cpr62Ba Oat Rab1 CG30083-RA GstZ1 shn CG13086 CG1812 coro MKP-4 norpA CG32264-RF CG9988 CG12594 CG34357
CG42514 Girdin CG14186 Pgd Obp99b CG14047-RF CG13005 CG5767 Edg84A CG30278 HmgZ CG2310 mt:ATPase8 IKKepsilon mthl14 CG34352-RA ras CG33977-RA kirre Ktl AdamTS-B CG33205-RH speck Cpr62Ba-RB Rift
CG5961 Moca-cyp Cpr49Ab CG7715 Nost mthl2 hth CAP sif glob3 CG17361 pkaap M1BP Trissin Rgk1 CG4733 CG31522 CG12128-RA ebd1 app CG3739 Acyp2 CG34457 Galphaq CG18420
CG33155 zfh1 Dpm3 Pkc53E CkIalpha Tmhs CG32235 CG43783 Idh-RC Acsx2 CG10137 TTLL3A mt:ND4L CG9427 Ih-RH put CycT LanB2 Imp CG13654 Ugt303B2 CG3040 CG13002 CG2150 RpS10a
CG3308 CG32158-RE Mst36Fa CG31810 Aldh bdg Mob2 fas-RA Rsod Tsen34 CG10019 hfw sick ChAT trol CG42388-RF CG13585 Lsp1beta CG43795 CG31028-RC Top3beta Mcr Acyp DNAlig4 CG14408
Rcd-1 grn pk CG33290 fz Dic1 xit Nepl8 kto dib Unc-115a CG11362 Npc2c Xpac Eip75B Ca-alpha1D CG1304 CG17664-RA RagC-D ro CG15662 vimar Pms2 frj H
w spirit T48 p190 CG42286-RA drongo-RC CG8281 CG4960 Ugt36A1 CG32705 Mst36Fa-RA CG14411 BEAF-32-RA CG3364 cv-c CG12531-RA CG32024 LPCAT mxt CG15614-RA drn ab CG12826-RA Cad96Cb SH3PX1
TppII drongo Syn2 Reck prage sky MCTS1 CanB CG34280 CG30503 CG32700 CG31546 Spt6 udd nero PQBP1 waw CG6435 Acbp3 melt Gga Ipk2 CG11151 sug nuf-RB
CG7906 Oatp33Ea Nrx-IV rad-RB CG15674-RA Fas1 CG7530 CG33346 imd CG33253 Skel Tpst CG7460 mEFTs NT5E-2 SRPK-RC HDAC6 Rtnl1 eag CG17002 Cda5 CG9331 l(3)neo38 sim CG3603
CG30091 Psi bi Mef2 rau CG13445-RA CG11071-RA CG42404 sda HisT CG45263 CG14400 Bsg mRpS14 CG32444 Tm2 robo2 Jon74E REPTOR CG9143 Glycogenin-RB Hsp70Ba su(r) CG10011 gw
CG18418 myo Spt20 l(3)82Fd-RN mnb blw CG7720 CG4476 TfIIFbeta shps CG6293 Eip74EF CG14968 Hakai PsGEF Ras64B trr Sik3 CG34005-RB Acp76A CG8620 meep mRpL11 bru3 ctrip
Jon65Aii CG13339 disp wapl veil CG31772-RA Bacc Frq2 vari-RB Chchd2 HtrA2 CG14696 Osi8 osp levy kek5 Naa20A GC Vps33B Fuca CG14359-RA dtn CG13066 Jhbp4 crq
ptc Np 5-HT1A CG13170 Mp Pk92B-RC CG1677 CG31381-RA MFS3 cac Fmr1 Pax-RF r Tsp96F fs(1)M3 Su(var)2-HP2 CG10803 CG32767 CG2865 Oatp74D gish CCT6 CG8870 SP1173 brp-RF
CG31213 CG8087 Bx Shrm 4E-T Tsp29Fa CG14656-RA Polr1D CG9449 scny Actbeta nub CG1486 Snx27 BG:DS00941.11 Lcp3 CG34244 wun2 COX7AL2 mthl10 koi Mvb12 CG7110 Pgk fas
metro CG42389-RG p24-1 CG14235-RA Mrp4 sbb CG32264-RB CdGAPr gro rg CG33282-RB pbl BthD CG3419 CG14424-RA CG43090 Eglp2 CG15210-RA CG6163 Cp7Fc Lsp1alpha Nup58 NFAT CG18599 CG7120
CG31279 CG11714 Rdh CG15117 betaTub56D Top2 CG18135-RD CG10286 Flad1 kuk Gsc Atg9 msn Tehao-RA AP-2sigma CG31688 tei CG32161 CG42674 CG11413 CG3164 Ms CG14561 CG33453 Uba5
Glyp CG30015 CG6126 Prps AGBE-RA Pph13 rib GNBP-like3 Kdm5 pros ph-d CG32695 Cp19 Use1 CG9030 Pfas CG12605-RC CG5828 ATPCL ush CG13458 vari svr CG2017 GABA-B-R3
CG16739 l(3)82Fd-RB CG33500 msi retm CG8319 CG31522-RD Nha1-RA Lasp CG33932 Nacalpha for Ten-m pod1 rho-6-RB CG31038-RC hiw CG30091-RA raw CG13244 CG18135-RC PVRAP crm Rbfox1 Tomosyn
CG33143 lola Elp6 Idh TTLL12 Pax eEFSec CG42711 wmd Npc2g CG14135 CG12617 shi Tgi Ugt36F1 CG7737 Alp5 H2.0 Atg8a Bfc Rph Treh shn-RC CG9416 Gs1
CCHa2 gce Cyt-c-p CG4617 CG33138-RA Trl cindr mam mt:CoIII CG14609 CG15196 PIP5K59B Drep1 CG43113 CG4467 CG8661 heph bru2 mei-P26 l(3)82Fd-RG SRPK-RA Jon44E blanks CG32767-RB CG1774
CG15004-RA Nup205 CG46311 ND-B18 mei-W68 stwl GLS Dad Dyro Spp CG6304 CG10185 Prosbeta2R1 TrxT pnt Uros1 CG34002 IA-2 Tehao CG13891 Vha100-4 CG7810 Tmep CG15894 S6KL
CG44837 RpL32 CG7191 CG4174 su(w[a]) Abcd3 puml vn jumu CG33288 l(2)05714-RB CG15246 MED28 CG32647 CG3104 CG5611 Ask1 GstD7 blot-RC Calx Toll-7 woc CG33056-RE Phae2 CG34242-RA
apt lama Ogdh ArfGAP1 CG43316 MFS10 Argk1 U2A bma Cul4 px CG11961 CG11608 CG9932 Mur2B bip1 mars Ptp61F Nf-YC CG30022 bru-3-RA DnaJ-H-RB kuk-RB nAChRalpha7 wrd
Ubr1 CG44774 CG46301 Idgf5 CG42340 CheB93b-RA botv kibra CG9737 DnaJ-H Sem1 CG15754 PIG-T PGRP-SC1b CG34015 CG31778 CG5681 Ank2 bun CG14196 Cdc37 CG10098 CG11180-RA homer-RB PhKgamma-RA
drk Cpsf73 CG3548 SRPK nej PGRP-SC1a Vmat Ih CG4669 CG43210 pall ng2 Leash Set2 CG14947 Gyc88E Sidpn CG6013 CG12617-RA CG14401 Prosbeta5 Nha1 Ank2-RH Map205 kirre-RA
Pgant9 out NaCP60E C3G BCL7-like Diedel para CG34005-RA CG42560-RA Oatp58Da etaTry alphaTub84B Bap111 CkIIalpha-i3 CG34284-RA CheB93b eEF1alpha1 Tsc1 IM18 Mtmr6 CkIIbeta dnt wrm2 Osi2 CG43070
Cerk mt:ATPase6 SsRbeta SK mEFTu1 c(3)G Dsor1 Teh2 Rim toc-RF tai-RA lncRNA:noe ND-B17 schlank Taf8 vfl-RB Rbp9 Vha14-1 CG42714 Rac2 Prp18 Rok ATPsyndelta pnr CG7744
Anp32a CG14893 CG14852-RA Ddr CG33941 Vha36-1 bark nsl1 CG13445 arr Afg3l2 CG32563 CG5292 Trc8 ATPsynbeta CG14810 Fem-1 CG5004 Tsp47F nord-RA CG30369 BcDNA PP2A-B'-RC BcDNA.GH07466 CG31367-RA
Snx3 Cpr67Fb Ids chn CG34194 eIF3l CG15657-RA CG31041-RA Gr39a InR CG16751 CG34021-RA CG15529 CG9915 Adar CG43348 DIP-eta CG13248 CG45218 18w-RA Atpalpha noe-RC Pi3K68D DPCoAC CG17105
px-RC BcDNA.GH02439 cib CG42649 Sep4-RG MYPT-75D Dhc64C MsrA Vps24 RpS8 Trf2 CanA-14F DS00941.11 Aldh-RA fs(1)h CG5388 CG43072-RA CG8861 CG32194 Gint3 Dys pico CG10126 Tet CCDC151
CG18418-RA LeuRS-m CG15025 CG10466 Pex11c CG9114 CG9380 CG14852 Moe jdp CG43293 gfA-RA Ntf-2 CG10026 Mnt Kmn1 CG7326 Acsx1R nAChRalpha2 nrv1 Gp150-RC CG33523 CG15186 CG6106 CG13837
brk pgant10 Alg1 CG2201 CG11044 Rbp2-RB woc-RB CG3829 CG46270 CG14339 CG11828 rdx CG9674 CG15674 CG14085 CG44954 CLIP-190 rux btd tud Inx2 ND-49 CG2082 wg Scsalpha1
Sin3A fl(2)d Idi RhoGAP19D CG15657 CG8197 Naa15-16 fest Tailor caup CG14160 CG14971 CG30271 MESR4-RB N AGBE Rop hop CG3085 Ant2 spri CG13077 glec grsm l(2)gl
CG8163 l(1)G0320 msi-RB ap Nadk1b Atox1 Patronin Ets65A CG8600 CG7879 CG34346-RD L Vha55 Gr64a CG14696-RA CG9896 Rbcn-3A GstE1 RpS3 l(2)k04810 Spase22-23 Mad1 shot disco-r CG30377-RA
CG45080 gce-RA CG15515 CG2964 Grip163 PlexB CG13334 MTF-1 Gagr nmdyn-D7 CG9175 CG13244-RA Pstk mt:ND5 CG10731-RA Nedd4 Plap SPoCk-RC l(2)05714 CG13810-RA CG17681-RA GstE10 Sur-8 Bulli Ggamma30A
Pk34A Cyp318a1 CG34033-RA sp3 ec CG42724 CG4037 CG14480 CG7707 CG7755 CG32440 CG13366-RB PolrMT CG30377 SppL CG30419 rho Mip CG17375-RA Fur1 Dp1 htk NijB Fas2 eIF4E6
CG32549-RA brat lectin-21Ca Jon65Aii-RA RhoGAP54D NetA CG8976 Pde8 CG17375 kappaTry nwk-RA CG12643 DCP2 CG5346 Kr-h1 CG4459 sol BORCS7 sw CG42306 Sec61gamma Targ2 CG42833-RA Clp wwk
Sqor AstC Arf4 path CaMKII emp GXIVsPLA2 dbr CG6429 Rs1 stx jvl betaTub60D CG43089-RA CG17145 Cyt-b5 Su(z)2 Dhit Gp150 hwt CG1648 CG6023 Wee1 LysS toc
Pde9 Oatp33Ea-RA Gycalpha99B CG1998 blot CG33143-RC drongo-RE CG34021 CG30349 CG33272 CG8613 CG13528 DIP-theta BTBD9 Set CG33205-RC Rpt4 CG15071 CG11373 Pi3K21B kmr Aldh7A1 CG3919 Pif1 CG14796-RA
CG2540 CG30271-RC Best2 CDase CG45086 CG6195 CG1142 brp Ih-RF CG31381 Kif3C Aatf grk sut3 CG30156 CG33775 CG14478 CG34005 CG13339-RA amon DopEcR Gbeta13F rictor CG7943 CG17068
Egfrap CG10177 CG10527 gft-RB homer Obp18a fs(1)Ya Mtl tous Sec31 CG33673 dimm pyd-RJ Wdr62 sty Vha68-2 dve Mctp zld Semp1 chic CG13056 CG17370-RC VAChT CG4199
eg Gmap CG17735-RB CG1809 hemo CG5180 rut CG44245 Drsl4 CG4949 mldr CG42554 CG7542 CG10513-RB D19B CG5554 CG13751 CG12605 spin TM9SF3 mtgo sni Drsl1 Toll-9 stg
bbx Fkbp59 EcR bnl CG32377-RA SLO2 Zw CG9356 Polr2I Lrch PQBP-1-RA CG42260-RA spir dsx RpL23A Rab32 Ripalpha CG15351-RA bab2 CG15210 kel Pde11 CG31922 Hacd2 CG33721
CG6277 COX6B oc RapGAP1 CG15407 Toll-9-RA ocm Phs CG6231 CG13284-RB mgl Alp6 CG33260-RC mon2 mamo-RC Gdap2 Claspin CG34299 Drat CG15536 Npc2a cnn CG13894 boi stl
mav par-1 Nxf3 CG4565 Gef26-RC CG33260-RB CG9825 CG2993 BcDNA.GH04637 Abl CG1907 Vsx1 CG32782-RC Dsp1 CG31287-RA CG31705 CG33626 CG13707 Ufd1 CG7408 sog Syn2-RE nclb CG1951 dhd
CtsL1 Sec61beta CG30380 Tdg Cyp4d2 CG43736 Gpdh1 ast NLaz CG42260 Dlic CG13454 Trpm CG14223 Tlk Ip6k Poxm CG14451 ATPsynC CG6333 CG2059 CG18754 CG5340 Cln7 CG15537
ey CG3036 RpL41 CG43089 Hph CG32264 Sap47 CG12237 CG34284 Ost48 14-3-3zeta CG15517 Spc25 CG9837 koi-RA Nnf1b Pk34A-RA CG31735 htl su(Hw) CG31998-RA GstD3 CG33306 sowah Atx2
CG33080 CG5478 Alh raskol Su(H) CG42578 CG32521-RA Sema2b lectin-37Da CG12826 Optix Myo61F Plp CG12659 CG17778 Sumo CG8128 CG6891 Mccc1 CycA PRAS40 asl CG14406 CG3626 Xxylt
CG31998 CG14743 wgn CG43229 Top1 CG14434 B4 TTLL4A CG30083 Sp1 Su(var)3-9 CG9921 alph-RE ND-49L CG14406-RA ATPsynF CG4678 Snap29 Drep-2-RC f blot-RB Drsl5 Prip Cka Mgat4a
MnM CG33960-RB CG32016-RC Dhc36C CG11779 CG8673 ppk25 CG6833 CG11608-RA aKap4 CG12054 pyd corn Cap-D2 lncRNA:CR32553 CG12997-RA CG17107 Abp1 CG7903 CrebB CG1910 Spn31A l(3)82Fd-RJ esn GstT3
MFS15 CG6788 Dd CG3860 CG30271-RD Zip71B bif CG14853 Rpp30 CG11099 CG7029 mago Drep2 CG10479 CG13810 CG9920 Cap-G HUWE1 mew CG14743-RA CG7049 Dr Septin4 Nemp Reepl1
Src64B CG3632 trh CG14795 galla-1 hppy CG31678 Sirt1 CG10517 brn CG15594 Eo CG1602 Gad1 CG13575 TP53INP Pep BcDNA.GH03108 Echs1 capu Cpr49Ab-RA CG15117-RC Obsc cyst twz
peng ECSIT CG13326 Ephrin shakB CG6497 NaPi-III CCT8 Rala Sfxn2 alpha-Man-Ia CG15754-RA Ir60e Neb-cGP Meics CG6933 CG11076 otp CG32450 GstE3 pnut mtd Rbp6 crol shv
CG7627 CG12439 Rpp20 kay pan Nlg4 Tob Hers kst rho-6 Ugt316A1 Nrg UbcE2H CG31038 sals CG6421 lbk MFS14 Mettl3 CG13170-RA Fancl Fib
